Organism: Homo sapiens
Source: Enrichr library Orphanet Augmented 2021
Set type: genes associated with a disease
Resource: http://www.orphadata.org/

Genes (101):
ADAMTSL1 AKAP6 ANK2 ANO3 BMERB1 C11orf87 CACNA2D1 CADM3 CDH11 CDR1 CNTN3 COL16A1 CORO2B CRYAB CSRNP3 DCLK1 DDR2 DGKI DIXDC1 DKK3 DPYSL3 DST DZIP1 EDIL3 ETV1
FAIM2 FAM13C FBXL7 FGF1 FGF14 FGF7 FIBIN FMN2 FRMPD4 GAP43 GLRB GRIA2 GRIA3 GRIN2A GRM5 GUCY1A2 HYDIN2 ITGBL1 KCNT2 KCTD16 KIAA1549L LIFR LSAMP MAGI2 MAP1A
MAP1B MAP2 MAP6 MAPK10 MPDZ NALCN NALF1 NAV2 NFASC NLGN1 NMNAT2 NTM NTRK2 OPCML PCDHB4 PCSK1 PDE1A PDE1C PDGFRA PHYHIP PLPPR4 PLSCR4 PPP1R3C PRICKLE2 PRRX1
PTN RBMS3 RGS4 RGS7BP RUNX1T1 SCG2 SCN2A SEMA5A SGCD SGIP1 SHC3 SLC6A1 SLIT2 SNAP25 SORBS2 SPOCK1 STK32A STMN2 TCEAL7 TENM2 THY1 TMEM35A TMEM47 TRIM2 TTLL7
ZFHX4

Set: Spinocerebellar ataxia type 27 ORPHA:98764
